Set: synaptic vesicle membrane
Species: Homo sapiens
Database: Harmonizome dataset SynGO Synaptic Gene Annotations
Description: The lipid bilayer surrounding a synaptic vesicle. (Gene Ontology, GO_0030672)
Set type: biological term
Association: gene-biological terms associations from curated gene annotations
Measurement: association by literature curation

Genes (19):
ARPC2 CLTB SLC17A7 GNG7 ANXA5 GNB2 CDK16 GNAO1 ANP32E DTNBP1 SNCA SH3GL2 ATG9A PHF24 PRKN TAFA4 CLTA DNM1L PPT1
